# ZNF33B (zinc finger protein 33B)

Organism: Homo sapiens
Source: ChEA3 tissue library, liver
Content: genes co-expressed with the factor in samples of this tissue

Co-expressed genes (300):
ZNF33A, KANSL1L, MAP3K1, MLLT10, SPEF2, MBTD1, GPBP1L1, BICRAL, AFF1, FGD4, MARF1, ICE2, RCOR3, ERI2, NHLRC2, ZNF780B, RNPC3, ZBTB37, ZFP62, RAB3IP, B4GALNT2, ALG10B, SP1, KRIT1, TRIM52,
PKHD1, GAB1, SPG11, ZNF562, ATF7IP, ZFP14, ZBTB44, ZMAT1, PPP4R3B, DCDC2, ATF7, ABI2, ZNF280D, RNF38, AGO4, CCDC14, VWA8, ZNF493, DMTF1, ELK4, LRRC37A4P, PTGR3, RERG, OGA, SCAF11,
ERBB3, XPNPEP3, RMND5A, BCLAF3, ZSCAN30, FGFR2, ZNF117, ZNF397, NAPEPLD, AFTPH, RAD50, ZNF37BP, MORC3, ZNF594, OR10Q1, PLD1, FAXDC2, MED13, CREBRF, ITIH5, BICC1, ARID2, LRRC37A2, MRTFB, USP33,
TET2, SLTM, ZFP1, NCOA2, PHC3, USF3, ZNF808, YTHDC2, SENP7, TMED8, TRPM7, PKP4, N4BP2L2, GTF2I, ZNF107, LRRK2, RICTOR, FBXL4, PUM2, REPS2, TTC14, C2CD5, GEN1, CARF, RNF19A,
CCDC125, PDZD8, EPB41L4A, LCOR, SLC4A4, BPTF, ZNF776, CEP120, ATOSA, ART4, FAM111A, ZNF700, THUMPD1, FAM149B1, VPS41, ZNF24, CFAP44, BIVM, ZMYM4, DDI2, PHF3, PHKB, TNFSF10, CLINT1, SMC6,
ZNF708, CLMN, ZNF621, ZNF429, ZKSCAN1, TRANK1, DIS3L, DMXL1, ZZZ3, CEP192, EPHA10, FAM47E, TRIM33, KLF3, APOL4, CDK19, CENPC, MAPK15, CBR4, UBXN2B, RELCH, RBM41, PDS5A, SLC40A1, DBT,
SETDB2, DCAF16, UBR2, LATS1, ACSM3, KANSL1, DMD, EIF4B, EPS15, PATJ, ZNF736, MAGI3, FBXO38, PREPL, BRWD1, OGT, PAWR, ZNF641, ZNF75D, ABLIM1, LRBA, SPP1, SMAD2, IYD, CDC14B,
RFX7, NCOA3, ZNF480, NSD3, SLX4IP, MPHOSPH9, CEP95, WAC, SCTR, ZNF519, KDM3B, XRN1, ATXN7, SETD2, PER3, WWP1, ACBD5, ZNF37A, CYB5R5, RBM26, DICER1, CEP43, OLA1P3, PTAR1, TPP2,
PCMTD2, ZNF528, LNPEP, PPIP5K2, MKLN1, ZNF148, MED28, RC3H1, MED13L, ZNF141, NAALADL2, LDLRAD4, ZKSCAN8, GABBR1, SEPSECS, SHTN1, FOXN2, SLC17A4, STK33, ZNF559, NIPBL, PIK3C3, SORBS2, PEX1, CEPT1,
RP11-407P18.1, ZC3H6, CLDN1, PHLPP1, ABCA6, MPDZ, DOP1A, ZNF254, FGD6, MAP4K3, KIF12, MAP3K2, DCUN1D1, MTMR4, CHMP1B2P, ZNF182, NF1, CDH6, VEZT, PLEKHH2, AC112229.1, RAPH1, PHACTR4, LCORL, PIK3R1,
ZNF277, RP4-682C21.2, RP5-862P8.2, INPP4B, UBE3A, NBR1, ETFBKMT, HYCC2, CPED1, SMAD4, RBL2, SHPRH, MAVS, GOLGB1, ZNF507, RABEP1, POLR1HASP, ZNF655, ALS2, LRRC37A16P, PAN3, NNT, MON2, TAB2, HELB,
MBD5, CSPP1, KLHDC10, IKZF5, ST13, ADCY1, POU2F1, DCLRE1A, FNIP2, TAB3, PPHLN1, FRYL, CEP295, LUC7L2, FMO4, TMEM131L, USP8, MYSM1, RNASE13, MITF, TUT4, WAPL, TUNAR, FARP2, REV1
